Delayed ability to sit
Homo sapiens, Human Phenotype Ontology gene annotations

A failure to achieve the ability to sit at an appropriate developmental stage. Most children sit with support at 6 months of age and sit steadily without support at 9 months of age.

Identifier: HP:0025336
Parent terms: is a Delayed gross motor development

Genes with this phenotype in their diseases (109):
- ACTA1 (actin alpha 1, skeletal muscle): congenital myopathy 2B (OMIM:620265, 7/7)
- ADCY5 (adenylate cyclase 5): dyskinesia with orofacial involvement, autosomal dominant (OMIM:606703, 1/2); neurodevelopmental disorder with hyperkinetic movements and dyskinesia (OMIM:619651, 3/3)
- ADGRL1 (adhesion G protein-coupled receptor L1): developmental delay, behavioral abnormalities, and neuropsychiatric disorders (OMIM:620065, 4/7)
- AHDC1 (AT-hook DNA binding motif containing 1): AHDC1-related intellectual disability - obstructive sleep apnea - mild dysmorphism syndrome (OMIM:615829, 11/12)
- ALMS1 (ALMS1 centrosome and basal body associated protein): Alström syndrome (ORPHA:64, occasional)
- AP3B2 (adaptor related protein complex 3 subunit beta 2): developmental and epileptic encephalopathy, 48 (OMIM:617276, 11/11)
- ARID2 (AT-rich interaction domain 2): Coffin-Siris syndrome 6 (OMIM:617808, 2/2)
- ASPNAT (aspartate N-acetyltransferase): N-acetylaspartate deficiency (OMIM:614063, 1/1)
- BORCS8 (BLOC-1 related complex subunit 8): neurodegeneration, infantile-onset, with optic atrophy and brain abnormalities (OMIM:620987, 5/5)
- CASK (calcium/calmodulin dependent serine protein kinase): syndromic X-linked intellectual disability Najm type (OMIM:300749, 3/4)
- CDK13 (cyclin dependent kinase 13): congenital heart defects, dysmorphic facial features, and intellectual developmental disorder (OMIM:617360, 6/6)
- CELF2 (CUGBP Elav-like family member 2): developmental and epileptic encephalopathy 97 (OMIM:619561, 3/5)
- CHRNB1 (cholinergic receptor nicotinic beta 1 subunit): congenital myasthenic syndrome 2A (OMIM:616313, 1/1)
- CHRND (cholinergic receptor nicotinic delta subunit): congenital myasthenic syndrome 3A (OMIM:616321, 1/1)
- CLDN11 (claudin 11): leukodystrophy, hypomyelinating, 22 (OMIM:619328, 3/3)
- COL3A1 (collagen type III alpha 1 chain): polymicrogyria with or without vascular-type Ehlers-Danlos syndrome (OMIM:618343, 1/1)
- COX18 (cytochrome c oxidase assembly factor COX18): mitochondrial complex IV deficiency nuclear type 25 (OMIM:621487, 1/1)
- CTBP1 (C-terminal binding protein 1): hypotonia, ataxia, developmental delay, and tooth enamel defect syndrome (OMIM:617915, 3/4)
- CTNNB1 (catenin beta 1): severe intellectual disability-progressive spastic diplegia syndrome (OMIM:615075, 3/4)
- CUL3 (cullin 3): neurodevelopmental disorder with or without autism or seizures (OMIM:619239, 3/3)
- DAG1 (dystroglycan 1): Muscle-eye-brain disease with bilateral multicystic leucodystrophy (ORPHA:370997, frequent)
- DCPS (decapping enzyme, scavenger): Al-Raqad syndrome (OMIM:616459, 3/3)
- DNM1L (dynamin 1L): encephalopathy, lethal, due to defective mitochondrial peroxisomal fission 1 (OMIM:614388, 2/2)
- DOT1L (DOT1 like histone lysine methyltransferase): Nil-Deshwar neurodevelopmental syndrome (OMIM:621265, 2/2)
- DPYSL5 (dihydropyrimidinase like 5): Ritscher-Schinzel syndrome 4 (OMIM:619435, 8/8)
- EIF3F (eukaryotic translation initiation factor 3 subunit F): intellectual developmental disorder, autosomal recessive 67 (OMIM:618295, 4/12)
- ELFN1 (extracellular leucine rich repeat and fibronectin type III domain containing 1): Dursun-Ozgul neurodevelopmental syndrome (OMIM:621344, 10/14)
- ESAM (endothelial cell adhesion molecule): neurodevelopmental disorder with intracranial hemorrhage, seizures, and spasticity (OMIM:620371, 5/5)
- EXTL3 (exostosin like glycosyltransferase 3): Skeletal dysplasia-T-cell immunodeficiency-developmental delay syndrome (ORPHA:508533, frequent)
- FEM1B (fem-1 homolog B): neurodevelopmental disorder with behavioral, ear, and skeletal abnormalities (OMIM:621263, 3/4)
- FOXG1 (forkhead box G1): FOXG1 disorder (OMIM:613454, 14/14)
- FTH1 (ferritin heavy chain 1): neurodegeneration with brain iron accumulation 9 (OMIM:620669, 4/5)
- GAA (alpha glucosidase): Glycogen storage disease due to acid maltase deficiency, infantile onset (ORPHA:308552, very frequent)
- GALNT2 (polypeptide N-acetylgalactosaminyltransferase 2): congenital disorder of glycosylation, type iit (OMIM:618885, 3/7)
- GET4 (guided entry of tail-anchored proteins factor 4): congenital disorder of glycosylation, type IIy (OMIM:620200, 1/1)
- GNAI1 (G protein subunit alpha i1): neurodevelopmental disorder with hypotonia, impaired speech, and behavioral abnormalities (OMIM:619854, 21/23)
- GRIK2 (glutamate ionotropic receptor kainate type subunit 2): neurodevelopmental disorder with impaired language and ataxia and with or without seizures (OMIM:619580, 2/12)
- GRIN1 (glutamate ionotropic receptor NMDA type subunit 1): neurodevelopmental disorder with or without hyperkinetic movements and seizures, autosomal recessive (OMIM:617820, 2/2)
- GRIN2B (glutamate ionotropic receptor NMDA type subunit 2B): developmental and epileptic encephalopathy, 27 (OMIM:616139, 2/2)
- GTPBP2 (GTP binding protein 2): Jaberi-Elahi syndrome (OMIM:617988, 2/2)
- H3-3A (H3.3 histone A): Bryant-Li-Bhoj neurodevelopmental syndrome 1 (OMIM:619720, 29/32)
- HIVEP2 (HIVEP zinc finger 2): intellectual developmental disorder, autosomal dominant 43 (OMIM:616977, 6/9)
- HK1 (hexokinase 1): neurodevelopmental disorder with visual defects and brain anomalies (OMIM:618547, 4/6)
- IFT140 (intraflagellar transport 140): Cranioectodermal dysplasia 5 (OMIM:621180, 3/3)
- INPP5E (inositol polyphosphate-5-phosphatase E): Joubert syndrome 1 (OMIM:213300, 1/1)
- ITPR1 (inositol 1,4,5-trisphosphate receptor type 1): spinocerebellar ataxia type 29 (OMIM:117360, 16/16); aniridia-cerebellar ataxia-intellectual disability syndrome (OMIM:206700, 9/9)
- JPH1 (junctophilin 1): congenital myopathy 25 (OMIM:620964, 1/1)
- KAT6A (lysine acetyltransferase 6A): autosomal dominant intellectual disability-craniofacial anomalies-cardiac defects syndrome (OMIM:616268, 4/4)
- KDM2B (lysine demethylase 2B): neurodevelopmental disorder with congenital cardiac defects and variable renal and ocular abnormalities (OMIM:621474, 1/1)
- LARGE1 (LARGE xylosyl- and glucuronyltransferase 1): muscular dystrophy-dystroglycanopathy type B6 (OMIM:608840, 1/1)
- LGI1 (leucine rich glioma inactivated 1): developmental and epileptic encephalopathy 121 (OMIM:621475, 5/5)
- LRRC7 (leucine rich repeat containing 7): autosomal dominant intellectual developmental disorder 77 (OMIM:621415, 1/1)
- MACF1 (microtubule actin crosslinking factor 1): lissencephaly 9 with complex brainstem malformation (OMIM:618325, 5/9)
- MAU2 (MAU2 sister chromatid cohesion factor): Cornelia de Lange syndrome 7 (OMIM:621570, 3/8)
- MBD5 (methyl-CpG binding domain protein 5): intellectual developmental disorder, autosomal dominant 1 (OMIM:156200, 1/2)
- MDGA2 (MAM domain containing glycosylphosphatidylinositol anchor 2): developmental and epileptic encephalopathy 122 (OMIM:621608, 7/8)
- MDH2 (malate dehydrogenase 2): developmental and epileptic encephalopathy, 51 (OMIM:617339, 3/3)
- MECP2 (methyl-CpG binding protein 2): X-linked intellectual disability-psychosis-macroorchidism syndrome (OMIM:300055, 1/1); intellectual developmental disorder, X-linked, syndromic, Lubs type (OMIM:300260, 6/6)
- MED16 (mediator complex subunit 16): Guillouet-Gordon syndrome (OMIM:621220, 2/2)
- MEF2C (myocyte enhancer factor 2C): neurodevelopmental disorder with hypotonia, stereotypic hand movements, and impaired language (OMIM:613443, 6/6)
- MKS1 (MKS transition zone complex subunit 1): Meckel syndrome, type 1 (OMIM:249000, 1/1)
- NARS1 (asparaginyl-tRNA synthetase 1): neurodevelopmental disorder with microcephaly, impaired language, and gait abnormalities (OMIM:619091, 10/14); neurodevelopmental disorder with microcephaly, impaired language, epilepsy, and gait abnormalities (OMIM:619092, 5/6)
- NEUROD2 (neuronal differentiation 2): developmental and epileptic encephalopathy, 72 (OMIM:618374, 2/2)
- NEXMIF (neurite extension and migration factor): X-linked intellectual disability, Cantagrel type (OMIM:300912, 3/9)
- NGLY1 (N-glycanase 1): Alacrimia-choreoathetosis-liver dysfunction syndrome (ORPHA:404454, occasional)
- OPA1 (OPA1 mitochondrial dynamin like GTPase): mitochondrial DNA depletion syndrome 14 (OMIM:621481, 2/2)
- OPHN1 (oligophrenin 1): intellectual developmental disorder, X-linked, syndromic, Billuart type (OMIM:300486, 2/5)
- OTUD7A (OTU deubiquitinase 7A): neurodevelopmental disorder with hypotonia and seizures (OMIM:620790, 2/2)
- PAFAH1B1 (platelet activating factor acetylhydrolase 1b regulatory subunit 1): Lissencephaly due to LIS1 mutation (ORPHA:95232, frequent)
- PCYT2 (phosphate cytidylyltransferase 2, ethanolamine): spastic paraplegia 82, autosomal recessive (OMIM:618770, 3/5)
- PDHA1 (pyruvate dehydrogenase E1 subunit alpha 1): pyruvate dehydrogenase E1-alpha deficiency (OMIM:312170, 1/1)
- PGAP1 (post-GPI attachment to proteins inositol deacylase 1): intellectual disability, autosomal recessive 42 (OMIM:615802, 2/2)
- PLP1 (proteolipid protein 1): Pelizaeus-Merzbacher disease, classic form (ORPHA:280219, frequent)
- POLR2A (RNA polymerase II subunit A): neurodevelopmental disorder with hypotonia and variable intellectual and behavioral abnormalities (OMIM:618603)
- POLR3K (RNA polymerase III subunit K): leukodystrophy, hypomyelinating, 21 (OMIM:619310, 1/2)
- PPFIA3 (PPFI scaffold protein A3): PPFIA3-related neurodevelopmental disorder (OMIM:621122, 3/4)
- PPP2R5C (protein phosphatase 2 regulatory subunit B'gamma): Houge-Janssens syndrome 4 (OMIM:621185, 12/14)
- RAB3GAP2 (RAB3 GTPase activating non-catalytic protein subunit 2): Martsolf syndrome 1 (OMIM:212720, 2/2)
- RBL2 (RB transcriptional corepressor like 2): Brunet-Wagner neurodevelopmental syndrome (OMIM:619690, 2/2)
- RFC4 (replication factor C subunit 4): Morimoto-Ryu-Malicdan neuromuscular syndrome (OMIM:621010, 1/1)
- RNU2-2 (RNA, U2 small nuclear 2): developmental and epileptic encephalopathy 119 (OMIM:621304, 3/4)
- RNU5B-1 (RNA, U5B small nuclear 1): neurodevelopmental disorder with seizures and joint laxity (OMIM:621302, 5/5)
- ROBO3 (roundabout guidance receptor 3): gaze palsy, familial horizontal, with progressive scoliosis 1 (OMIM:607313, 2/2)
- SATB1 (SATB homeobox 1): KOHLSCHUTTER-TONZ SYNDROME-LIKE (OMIM:619229, 6/25)
- SDHB (succinate dehydrogenase complex iron sulfur subunit B): mitochondrial complex 2 deficiency, nuclear type 4 (OMIM:619224, 1/5)
- SGSM3 (small G protein signaling modulator 3): autosomal recessive intellectual developmental disorder 84 (OMIM:620401, 2/3)
- SIK3 (SIK family kinase 3): spondyloepimetaphyseal dysplasia, Krakow type (OMIM:618162, 1/2)
- SLC18A2 (solute carrier family 18 member A2): brain dopamine-serotonin vesicular transport disease (OMIM:618049, 1/1)
- SLC25A42 (solute carrier family 25 member 42): metabolic crises, recurrent, with variable encephalomyopathic features and neurologic regression (OMIM:618416, 1/1)
- SLC39A8 (solute carrier family 39 member 8): SLC39A8-CDG (OMIM:616721, 8/8)
- SLC9A7 (solute carrier family 9 member A7): intellectual developmental disorder, X-linked 108 (OMIM:301024, 1/5)
- SNX14 (sorting nexin 14): autosomal recessive spinocerebellar ataxia 20 (OMIM:616354, 6/7)
- SON (SON DNA and RNA binding protein): ZTTK syndrome (OMIM:617140, 1/1)
- TAF4 (TATA-box binding protein associated factor 4): intellectual developmental disorder, autosomal dominant 73 (OMIM:620450, 4/5)
- TAF8 (TATA-box binding protein associated factor 8): neurodevelopmental disorder with severe motor impairment, absent language, cerebral hypomyelination, and brain atrophy (OMIM:619972, 1/1)
- TRIM8 (tripartite motif containing 8): focal segmental glomerulosclerosis and neurodevelopmental syndrome (OMIM:619428, 2/5)
- TRIO (trio Rho guanine nucleotide exchange factor): intellectual developmental disorder, autosomal dominant 63, with macrocephaly (OMIM:618825, 2/9)
- TTC5 (tetratricopeptide repeat domain 5): neurodevelopmental disorder with cerebral atrophy and variable facial dysmorphism (OMIM:619244, 8/9)
- TUBB3 (tubulin beta 3 class III): Cortical dysgenesis with pontocerebellar hypoplasia due to TUBB3 mutation (ORPHA:300570, frequent)
- UGDH (UDP-glucose 6-dehydrogenase): developmental and epileptic encephalopathy, 84 (OMIM:618792, 28/30)
- VAMP1 (vesicle associated membrane protein 1): myasthenic syndrome, congenital, 25, presynaptic (OMIM:618323, 1/1)
- VPS35L (VPS35 endosomal protein sorting factor like): Ritscher-Schinzel syndrome 3 (OMIM:619135, 1/1)
- VPS51 (VPS51 subunit of GARP complex): pontocerebellar hypoplasia, type 13 (OMIM:618606, 1/1)
- VRK1 (VRK serine/threonine kinase 1): neuronopathy, distal hereditary motor, autosomal recessive 10 (OMIM:620542, 1/7)
- WASF1 (WASP family member 1): neurodevelopmental disorder with absent language and variable seizures (OMIM:618707, 2/4)
- WDR26 (WD repeat domain 26): Intellectual disability-seizures-abnormal gait-facial dysmorphism syndrome (ORPHA:513456, frequent)
- WDR83OS (WD repeat domain 83 opposite strand): neurodevelopmental disorder with variable familial hypercholanemia (OMIM:621016, 10/10)
- YWHAZ (tyrosine 3-monooxygenase/tryptophan 5-monooxygenase activation protein zeta): Popov-Chang syndrome (OMIM:618428, 1/1)
- ZNF142 (zinc finger protein 142): neurodevelopmental disorder with impaired speech and hyperkinetic movements (OMIM:618425, 1/7)

Genes in whose patients this phenotype was looked for and not seen (1):
- SLC2A1 (solute carrier family 2 member 1): encephalopathy due to GLUT1 deficiency (OMIM:606777, 0/1)
